# L-cystine transmembrane transporter activity

Organism: Candida albicans SC5314
Source: Gene Ontology annotations
Aspect: molecular function
Evidence codes: IMP mutant phenotype

Enables the transfer of L-cystine from one side of a membrane to the other.

Genes annotated directly (1):
- ALP1 (Alp1p): enables, IMP PMID:21507960

Identifier: GO:0015184
Parent terms: is a sulfur amino acid transmembrane transporter activity; is a L-amino acid transmembrane transporter activity; is a modified amino acid transmembrane transporter activity
